Organism: Homo sapiens
Source: Gene Ontology annotations
Aspect: biological process
Evidence codes: IBA biological aspect of ancestor; IDA direct assay; IEA electronic annotation; ISS sequence or structural similarity

Genes annotated directly (7):
- ABHD12 (abhydrolase domain containing 12, lysophospholipase): involved in, IDA (has input 1-monolinolein; has input 1-monoglyceride) PMID:25290914; IDA PMID:30237167; IBA; IEA
- ABHD12B (abhydrolase domain containing 12B): involved in, IBA
- ABHD16A (abhydrolase domain containing 16A, phospholipase): involved in, IDA (has input monoacylglycerol 14:0; has input monoacylglycerol 16:0; has input monoacylglycerol 18:1; has input monoacylglycerol 18:2; has input 1-monolinolein) PMID:25290914; IDA PMID:25290914; IBA; IEA
- ABHD16B (abhydrolase domain containing 16B): involved in, IBA
- ABHD6 (abhydrolase domain containing 6, acylglycerol lipase): involved in, ISS; IEA
- FAAH (fatty acid amide hydrolase): involved in, ISS; IEA
- MGLL (monoglyceride lipase): involved in, ISS

GO term: monoacylglycerol catabolic process
The chemical reactions and pathways resulting in the breakdown of monoacylglycerol, any ester of glycerol in which any one of its hydroxyl groups has been acylated with a fatty acid, the other being non-esterified.
Identifier: GO:0052651
Synonyms: monoacylglycerol breakdown; monoacylglycerol catabolism; monoacylglycerol degradation
Parent terms: is a monoacylglycerol metabolic process; is a acylglycerol catabolic process
